# extrinsic apoptotic signaling pathway in absence of ligand

Organism: Homo sapiens
Source: Harmonizome dataset GO Biological Process Annotations
Set type: biological process
Association: gene-biological process associations from curated gene annotations
Measurement: association by literature curation

A series of molecular signals in which a signal is conveyed from the cell surface to trigger the apoptotic death of a cell. The pathway starts with withdrawal of a ligand from a cell surface receptor, and ends when the execution phase of apoptosis is triggered. (Gene Ontology, GO_0097192)

Genes (36):
- ITGAV (integrin subunit alpha V)
- IL2 (interleukin 2)
- IL1A (interleukin 1 alpha)
- MKNK2 (MAPK interacting serine/threonine kinase 2)
- BAG3 (BAG cochaperone 3)
- BCL2L11 (BCL2 like 11)
- CASP2 (caspase 2)
- LCN2 (lipocalin 2)
- BCL2L1 (BCL2 like 1)
- GSK3B (glycogen synthase kinase 3 beta)
- BOK (BCL2 family apoptosis regulator BOK)
- IGF1 (insulin like growth factor 1)
- NGF (nerve growth factor)
- FADD (Fas associated via death domain)
- IL1B (interleukin 1 beta)
- MOAP1 (modulator of apoptosis 1)
- MKNK1 (MAPK interacting serine/threonine kinase 1)
- FAS (Fas cell surface death receptor)
- BAD (BCL2 associated agonist of cell death)
- KITLG (KIT ligand)
- GSK3A (glycogen synthase kinase 3 alpha)
- BAX (BCL2 associated X, apoptosis regulator)
- EYA2 (EYA transcriptional coactivator and phosphatase 2)
- IL4 (interleukin 4)
- ITM2B (integral membrane protein 2B)
- BCL2L10 (BCL2 like 10)
- CASP14 (caspase 14)
- BCL2 (BCL2 apoptosis regulator)
- ST20 (suppressor of tumorigenicity 20)
- BCL2L2 (BCL2 like 2)
- BAK1 (BCL2 antagonist/killer 1)
- MCL1 (MCL1 apoptosis regulator, BCL2 family member)
- CASP3 (caspase 3)
- FOXO3 (forkhead box O3)
- ERBB3 (erb-b2 receptor tyrosine kinase 3)
- BCL2A1 (BCL2 related protein A1)

Link: http://amigo.geneontology.org/amigo/term/GO:0097192
